Organism: Homo sapiens
Source: MSigDB 2026.2.Hs, WikiPathways

Members (31):
AKAP5, ANK3, BACE1, CALM1, CAMK2A, DAG1, FGF12, FGF13, GIGYF1, ITPR1, KCNQ1, KCNQ2, KCNQ3, KCNQ4, KCNQ5, NEDD4, NEDD4L, PRKACA, PRKCE, PRRT2, RAB11A, RAB1A, SCN2A, SCN4B, SCN8A,
SNAP25, STX1A, TRAPPC2, TRAPPC3, TRAPPC6B, VAMP2

Set: WP_KCNQ2_AND_KCNQ3_RELATED_EPILEPSY
KCNQ2 and KCNQ3 related epilepsy
Exact source: WP5599
